# Extrinsic component of cytoplasmic side of plasma membrane

Organism: Homo sapiens
Source: Enrichr library Jensen COMPARTMENTS
Set type: proteins located in a subcellular compartment
Resource: http://compartments.jensenlab.org/

Genes (95):
- ABL1 (ABL proto-oncogene 1, non-receptor tyrosine kinase)
- ABL2 (ABL proto-oncogene 2, non-receptor tyrosine kinase)
- ALOX15 (arachidonate 15-lipoxygenase)
- BLK (BLK proto-oncogene, Src family tyrosine kinase)
- BMX (BMX non-receptor tyrosine kinase)
- BTK (Bruton tyrosine kinase)
- CARMIL2 (capping protein regulator and myosin 1 linker 2)
- CAV2 (caveolin 2)
- CDK16 (cyclin dependent kinase 16)
- CNR2 (cannabinoid receptor 2)
- CSK (C-terminal Src kinase)
- CYLD (CYLD lysine 63 deubiquitinase)
- CYTH1 (cytohesin 1)
- CYTH3 (cytohesin 3)
- DLG4 (discs large MAGUK scaffold protein 4)
- DTNA (dystrobrevin alpha)
- ERRFI1 (ERBB receptor feedback inhibitor 1)
- ESYT2 (extended synaptotagmin 2)
- ESYT3 (extended synaptotagmin 3)
- FARP1 (FERM, ARH/RhoGEF and pleckstrin domain protein 1)
- FER (FER tyrosine kinase)
- FERMT2 (FERM domain containing kindlin 2)
- FES (FES proto-oncogene, tyrosine kinase)
- FGR (FGR proto-oncogene, Src family tyrosine kinase)
- FRK (fyn related Src family tyrosine kinase)
- FYN (FYN proto-oncogene, Src family tyrosine kinase)
- GNA12 (G protein subunit alpha 12)
- GNA13 (G protein subunit alpha 13)
- GNA14 (G protein subunit alpha 14)
- GNA15 (G protein subunit alpha 15)
- GNAI1 (G protein subunit alpha i1)
- GNAI2 (G protein subunit alpha i2)
- GNAI3 (G protein subunit alpha i3)
- GNAO1 (G protein subunit alpha o1)
- GNAS (GNAS complex locus)
- GNAT1 (G protein subunit alpha transducin 1)
- GNAT2 (G protein subunit alpha transducin 2)
- GNAT3 (G protein subunit alpha transducin 3)
- GNAZ (G protein subunit alpha z)
- GNB1 (G protein subunit beta 1)
- GNG10 (G protein subunit gamma 10)
- GNG11 (G protein subunit gamma 11)
- GNG12 (G protein subunit gamma 12)
- GNG13 (G protein subunit gamma 13)
- GNG2 (G protein subunit gamma 2)
- GNG3 (G protein subunit gamma 3)
- GNG4 (G protein subunit gamma 4)
- GNG5 (G protein subunit gamma 5)
- GNG7 (G protein subunit gamma 7)
- GNG8 (G protein subunit gamma 8)
- GNGT1 (G protein subunit gamma transducin 1)
- GNGT2 (G protein subunit gamma transducin 2)
- HCK (HCK proto-oncogene, Src family tyrosine kinase)
- IQGAP1 (IQ motif containing GTPase activating protein 1)
- ITK (IL2 inducible T cell kinase)
- JAK1 (Janus kinase 1)
- JAK2 (Janus kinase 2)
- JAK3 (Janus kinase 3)
- KCNAB1 (potassium voltage-gated channel subfamily A regulatory beta subunit 1)
- KCNAB2 (potassium voltage-gated channel subfamily A regulatory beta subunit 2)
- KCNIP1 (potassium voltage-gated channel interacting protein 1)
- KRAS (KRas proto-oncogene, GTPase)
- LCK (LCK proto-oncogene, Src family tyrosine kinase)
- LYN (LYN proto-oncogene, Src family tyrosine kinase)
- MATK (megakaryocyte-associated tyrosine kinase)
- MCF2L (MCF.2 cell line derived transforming sequence like)
- MYZAP (myocardial zonula adherens protein)
- PTK2 (protein tyrosine kinase 2)
- PTK2B (protein tyrosine kinase 2 beta)
- PTK6 (protein tyrosine kinase 6)
- RACGAP1 (Rac GTPase activating protein 1)
- RGS1 (regulator of G protein signaling 1)
- RGS11 (regulator of G protein signaling 11)
- RGS6 (regulator of G protein signaling 6)
- RGS7 (regulator of G protein signaling 7)
- RGS8 (regulator of G protein signaling 8)
- RGS9 (regulator of G protein signaling 9)
- RHOA (ras homolog family member A)
- S100A6 (S100 calcium binding protein A6)
- SNX18 (sorting nexin 18)
- SNX5 (sorting nexin 5)
- SNX9 (sorting nexin 9)
- SRC (SRC proto-oncogene, non-receptor tyrosine kinase)
- SRMS (src-related kinase lacking C-terminal regulatory tyrosine and N-terminal myristylation sites)
- STYK1 (STY kinase 1)
- SYK (spleen associated tyrosine kinase)
- TEC (tec protein tyrosine kinase)
- TGM3 (transglutaminase 3)
- TIAM1 (TIAM Rac1 associated GEF 1)
- TNK1 (tyrosine kinase non receptor 1)
- TNK2 (tyrosine kinase non receptor 2)
- TXK (TXK tyrosine kinase)
- TYK2 (tyrosine kinase 2)
- YES1 (YES proto-oncogene 1, Src family tyrosine kinase)
- ZAP70 (zeta chain of T cell receptor associated protein kinase 70)
